Advanced glycosylation endproduct receptor signaling
Homo sapiens, miEAA, miRPathDB Reactome mature

microRNAs (9):
hsa-miR-302b-5p, hsa-miR-324-3p, hsa-miR-550a-3p, hsa-miR-9-3p, hsa-miR-106a-5p, hsa-miR-424-3p, hsa-miR-302d-5p, hsa-miR-423-3p, hsa-miR-3152-3p
